Organism: Homo sapiens
Source: Harmonizome dataset GO Biological Process Annotations 2023
Set type: biological process
Association: gene-biological process associations from curated gene annotations
Measurement: association by literature curation

Genes (3):
CD34, FOXC1, PECAM1

Set: glomerular epithelium development
The process whose specific outcome is the progression of the glomerular epithelium over time, from its formation to the mature structure. The glomerular epithelium is an epithelial tissue that covers the outer surfaces of the glomerulus. The glomerular epithelium consists of both parietal and visceral epithelium. Metanephric glomerular parietal epithelial cells are specialized epithelial cells that form tight junctions as a barrier to protein transport. A metanephric glomerular visceral epithelial cell is a specialized epithelial cell that contains feet that interdigitate with the feet of other glomerular epithelial cells in the metanephros. (Gene Ontology, GO_0072010)
Link: http://amigo.geneontology.org/amigo/term/GO_0072010
